Organism: Bos taurus
Source: Gene Ontology annotations
Aspect: biological process
Evidence codes: IBA biological aspect of ancestor

Genes annotated directly (3):
- TRMT10A (tRNA methyltransferase 10A): involved in, IBA
- TRMT5 (tRNA methyltransferase 5): involved in, IBA
- TRMT10B (tRNA methyltransferase 10B): involved in, IBA

GO term: tRNA N1-guanine methylation
The process whereby a guanine in tRNA is methylated at position N1 of the guanine.
Identifier: GO:0002939
Parent terms: is a tRNA methylation
